Organism: Homo sapiens
Source: Enrichr library Rummagene transcription factors
Set type: gene sets mined from supplementary tables of open-access papers
Resource: https://rummagene.com/

Genes (95):
- UBL3 (ubiquitin like 3)
- CPD (carboxypeptidase D)
- YTHDF3 (YTH N6-methyladenosine RNA binding protein F3)
- CTAGE8 (CTAGE family member 8)
- MIA2 (MIA SH3 domain ER export factor 2)
- SLK (STE20 like kinase)
- DAZAP2 (DAZ associated protein 2)
- MON1B (MON1 vesicular trafficking associated B)
- CHUK (component of inhibitor of nuclear factor kappa B kinase complex)
- AGO4 (argonaute RISC component 4)
- TET2 (tet methylcytosine dioxygenase 2)
- CTAGE1 (cutaneous T cell lymphoma-associated antigen 1)
- RAB18 (RAB18, member RAS oncogene family)
- SP3 (Sp3 transcription factor)
- HRH2 (histamine receptor H2)
- SYNJ1 (synaptojanin 1)
- NCOA6 (nuclear receptor coactivator 6)
- SOS2 (SOS Ras/Rho guanine nucleotide exchange factor 2)
- RFLNB (refilin B)
- LRRFIP1 (LRR binding FLII interacting protein 1)
- MSN (moesin)
- TBC1D14 (TBC1 domain family member 14)
- AKAP10 (A-kinase anchoring protein 10)
- CTAGE15 (CTAGE family member 15)
- RNF103-CHMP3 (RNF103-CHMP3 readthrough)
- CLIP1 (CAP-Gly domain containing linker protein 1)
- CHMP3 (charged multivesicular body protein 3)
- FURIN (furin, paired basic amino acid cleaving enzyme)
- LCP1 (lymphocyte cytosolic protein 1)
- ZNF384 (zinc finger protein 384)
- GAPVD1 (GTPase activating protein and VPS9 domains 1)
- ABR (ABR activator of RhoGEF and GTPase)
- AKIRIN1 (akirin 1)
- TRPC4AP (transient receptor potential cation channel subfamily C member 4 associated protein)
- SNX13 (sorting nexin 13)
- ITPRIP (inositol 1,4,5-trisphosphate receptor interacting protein)
- APAF1 (apoptotic peptidase activating factor 1)
- KIDINS220 (kinase D interacting substrate 220)
- PLEKHM1 (pleckstrin homology and RUN domain containing M1)
- RBMS1 (RNA binding motif single stranded interacting protein 1)
- ZSWIM8 (zinc finger SWIM-type containing 8)
- FOXO3 (forkhead box O3)
- SLMAP (sarcolemma associated protein)
- MYO9B (myosin IXB)
- TMX4 (thioredoxin related transmembrane protein 4)
- TIRAP (TIR domain containing adaptor protein)
- MEGF9 (multiple EGF like domains 9)
- PLCB2 (phospholipase C beta 2)
- E2F3 (E2F transcription factor 3)
- ARSG (arylsulfatase G)
- TACC1 (transforming acidic coiled-coil containing protein 1)
- ABHD5 (abhydrolase domain containing 5, lysophosphatidic acid acyltransferase)
- NUFIP2 (nuclear FMR1 interacting protein 2)
- CDC50A (cell division cycle 50 P4-ATPase accessory subunit A)
- SH3KBP1 (SH3 domain containing kinase binding protein 1)
- RELL1 (RELT like 1)
- RIT1 (Ras like without CAAX 1)
- LPGAT1 (lysophosphatidylglycerol acyltransferase 1)
- CTAGE4 (CTAGE family member 4)
- ZNF516 (zinc finger protein 516)
- PSME3 (proteasome activator subunit 3)
- DNM2 (dynamin 2)
- FOXJ2 (forkhead box J2)
- IL1RAP (interleukin 1 receptor accessory protein)
- AGO2 (argonaute RISC catalytic component 2)
- PHF2 (PHD finger protein 2)
- FAM168A (family with sequence similarity 168 member A)
- MAN2B2 (mannosidase alpha class 2B member 2)
- TBC1D30 (TBC1 domain family member 30)
- HIPK1 (homeodomain interacting protein kinase 1)
- RAB5B (RAB5B, member RAS oncogene family)
- UBE4A (ubiquitination factor E4A)
- AGTPBP1 (ATP/GTP binding carboxypeptidase 1)
- KIF13A (kinesin family member 13A)
- MAP7D1 (MAP7 domain containing 1)
- CTAGE9 (CTAGE family member 9)
- KIAA0232 (KIAA0232)
- NPTN (neuroplastin)
- GSK3B (glycogen synthase kinase 3 beta)
- BLTP3B (bridge-like lipid transfer protein family member 3B)
- HIPK3 (homeodomain interacting protein kinase 3)
- TAOK3 (TAO kinase 3)
- TNRC18 (trinucleotide repeat containing 18)
- CHFR (checkpoint with forkhead and ring finger domains)
- UGGT1 (UDP-glucose glycoprotein glucosyltransferase 1)
- ASAP1 (ArfGAP with SH3 domain, ankyrin repeat and PH domain 1)
- SCYL2 (SCY1 like pseudokinase 2)
- ZNF281 (zinc finger protein 281)
- WDR26 (WD repeat domain 26)
- NCBP3 (nuclear cap binding subunit 3)
- DNAJC3 (DnaJ heat shock protein family (Hsp40) member C3)
- TAX1BP1 (Tax1 binding protein 1)
- SEL1L (SEL1L adaptor subunit of SYVN1 ubiquitin ligase)
- CTAGE6 (CTAGE family member 6)
- GNAQ (G protein subunit alpha q)

Gene set: PMC4196925-pone.0109760.s005.xlsx-Supp Table 1 Genes In Immune mo-FOXJ2 Mod FOXJ2
Study: PMC4196925
